lox
Homo sapiens, Harmonizome dataset GeneRIF Biological Term Annotations

lysyl oxidase. The protein encoded by this gene is an extracellular copper enzyme that initiates the crosslinking of collagens and elastin. The enzyme catalyzes oxidative deamination of the epsilon-amino group in certain lysine and hydroxylysine residues of collagens and lysine residues of elastin. In addition to crosslinking extracellular matrix proteins, the encoded protein may have a role in tumor suppression. Defects in this gene are a cause of autosomal recessive cutis laxa type I (CL type I). Two transcript variants encoding different isoforms have been found for this gene. [provided by RefSeq, May 2010] (NCBI Entrez Gene Database, 4015)

Set type: biological term
Association: gene-biological term associations from literature-supported statements describing functions of genes
Measurement: association by literature curation

Genes (40):
ALOX12, ALOX12B, ALOX15, ALOX5, ALOXE3, ANXA7, BCAR1, CA9, CDH1, CEACAM5, CRK, DOCK1, E2F1, ELN, FAP, GATA3, HIF1A, HMGA2, HSD11B2, LOX, LOXL1, LOXL2, LOXL3, LOXL4, MIR29B1,
MIR30A, MMP2, MMP9, PDCD4, PEBP1, PI3, PLAUR, PPARG, SDC2, SERPINH1, SLC2A1, STK11, TGFB1, TP53, TWIST1
